microRNA set: GO0030492 hemoglobin binding
Species: Homo sapiens
Database: miEAA, miRWalk GO mature

microRNAs (2):
hsa-miR-92a-3p, hsa-miR-196a-5p
